# regulation of cell communication by electrical coupling involved in cardiac conduction

Organism: Sus scrofa
Source: Gene Ontology annotations
Aspect: biological process
Evidence codes: IEA electronic annotation

Any process that modulates the frequency, rate or extent of cell communication by electrical coupling involved in cardiac conduction.

Genes annotated directly (2):
- HRC (histidine rich calcium binding protein): involved in, IEA
- SRI (sorcin): involved in, IEA

Identifier: GO:1901844
Parent terms: is a regulation of cell communication by electrical coupling
Regulates: regulates cell communication by electrical coupling involved in cardiac conduction
